GO term: negative regulation of determination of dorsal identity
Species: Gallus gallus
Database: Gene Ontology annotations
Description: Any process that stops, prevents, or reduces the frequency, rate or extent of determination of dorsal identity.
Identifier: GO:2000016
Parent terms: is a negative regulation of multicellular organismal process; is a regulation of determination of dorsal identity
Regulates: negatively regulates determination of dorsal identity
Aspect: biological process
Evidence codes: IEA electronic annotation

Genes annotated directly (1):
- SOSTDC1 (sclerostin domain containing 1): involved in, IEA
